# central nervous system vasculitis

Organism: Xenopus tropicalis
Source: Alliance of Genome Resources disease annotations
Evidence codes: IEA electronic annotation

A vasculitis that is characterized by inflammation of blood vessel walls in the brain or spine.

Associated genes (30):
- azgp1 (provisional) (alpha-2-glycoprotein 1, zinc-binding (provisional)): implicated via orthology, IEA based on HLA-A (Hsa)
- LOC100490728 (major histocompatibility complex class I-related gene protein-like): implicated via orthology, IEA based on HLA-A (Hsa)
- LOC101734387 (major histocompatibility complex class I-related gene protein-like): implicated via orthology, IEA based on HLA-A (Hsa)
- mhc1-uaa (major histocompatibility complex, class I, UA alpha chain): implicated via orthology, IEA based on HLA-A (Hsa)
- mhc1-uba1.2 (major histocompatibility complex, class 1, UB alpha chain, subfamily 1, member 2): implicated via orthology, IEA based on HLA-A (Hsa)
- mhc1-uba12 (major histocompatibility complex, class 1, UB alpha chain, subfamily 12): implicated via orthology, IEA based on HLA-A (Hsa)
- mhc1-uba13 (major histocompatibility complex, class 1, UB alpha chain, subfamily 13, member 1): implicated via orthology, IEA based on HLA-A (Hsa)
- mhc1-uba13.2 (major histocompatibility complex, class 1, UB alpha chain, subfamily 13, member 2): implicated via orthology, IEA based on HLA-A (Hsa)
- mhc1-uba13.3 (major histocompatibility complex, class 1, UB alpha chain, subfamily 13, member 3): implicated via orthology, IEA based on HLA-A (Hsa)
- mhc1-uba13.4 (major histocompatibility complex, class 1, UB alpha chain, subfamily 13, member 4): implicated via orthology, IEA based on HLA-A (Hsa)
- mhc1-uba13.5 (major histocompatibility complex, class 1, UB alpha chain, subfamily 13, member 5): implicated via orthology, IEA based on HLA-A (Hsa)
- mhc1-uba14 (major histocompatibility complex, class 1, UB alpha chain, subfamily 14): implicated via orthology, IEA based on HLA-A (Hsa)
- mhc1-uba15 (major histocompatibility complex, class 1, UB alpha chain, subfamily 15): implicated via orthology, IEA based on HLA-A (Hsa)
- mhc1-uba16 (major histocompatibility complex, class 1, UB alpha chain, subfamily 16, member 1): implicated via orthology, IEA based on HLA-A (Hsa)
- mhc1-uba16.2 (major histocompatibility complex, class 1, UB alpha chain, subfamily 16 member 2): implicated via orthology, IEA based on HLA-A (Hsa)
- mhc1-uba16.3 (major histocompatibility complex, class 1, UB alpha chain, subfamily 16, member 3): implicated via orthology, IEA based on HLA-A (Hsa)
- mhc1-uba16.4 (major histocompatibility complex, class 1, UB alpha chain, subfamily 16, member 4): implicated via orthology, IEA based on HLA-A (Hsa)
- mhc1-uba2 (major histocompatibility complex, class 1, UB alpha chain, subfamily 2, member 1): implicated via orthology, IEA based on HLA-A (Hsa)
- mhc1-uba2.2 (major histocompatibility complex, class 1, UB alpha chain, subfamily 2, member 2): implicated via orthology, IEA based on HLA-A (Hsa)
- mhc1-uba4 (major histocompatibility complex, class 1, UB alpha chain, subfamily 4): implicated via orthology, IEA based on HLA-A (Hsa)
- mhc1-uba5 (major histocompatibility complex, class 1, UB alpha chain, subfamily 5): implicated via orthology, IEA based on HLA-A (Hsa)
- mhc1-uba6 (major histocompatibility complex, class 1, UB alpha chain, subfamily 6, member 1): implicated via orthology, IEA based on HLA-A (Hsa)
- mhc1-uba7.2 (major histocompatibility complex, class 1, UB alpha chain, subfamily 7, member 2): implicated via orthology, IEA based on HLA-A (Hsa)
- mhc1-uba7.3 (major histocompatibility complex, class 1, UB alpha chain, subfamily 7, member 3): implicated via orthology, IEA based on HLA-A (Hsa)
- mhc1-uba7.4 (major histocompatibility complex, class 1, UB alpha chain, subfamily 7, member 4): implicated via orthology, IEA based on HLA-A (Hsa)
- mhc1-uba7.5 (major histocompatibility complex, class 1, UB alpha chain, subfamily 7, member 5): implicated via orthology, IEA based on HLA-A (Hsa)
- mhc1-uba7.6 (major histocompatibility complex, class 1, UB alpha chain, subfamily 7, member 6): implicated via orthology, IEA based on HLA-A (Hsa)
- mhc1-uca (major histocompatibility complex, class 1, UC alpha chain): implicated via orthology, IEA based on HLA-A (Hsa)
- mhc1-uda (major histocompatibility complex, class 1, UD alpha chain): implicated via orthology, IEA based on HLA-A (Hsa)
- mr1l (major histocompatibility complex, class I-related like): implicated via orthology, IEA based on HLA-A (Hsa)

Further genes annotated to more specific terms (27):
- apcs.2 (amyloid P component, serum, gene 2)
- apcs.3 (amyloid P component, serum gene 1)
- crh (corticotropin releasing hormone)
- crh.2 (corticotropin releasing hormone gene 2)
- crp.1 (C-reactive protein, pentraxin-related, gene 1)
- crp.2 (C-reactive protein, pentraxin-related, gene 2)
- dll1 (delta-like 1)
- eln1 (tropoelastin 1)
- fcgr1 (Fc receptor, IgG, high affinity I)
- fcrla (high affinity immunoglobulin gamma Fc receptor I)
- fcrlb (Fc receptor like B)
- ifng (interferon gamma)
- il18 (interleukin 18 gene 1)
- il21r (interleukin 21 receptor)
- jag1 (jagged 1)
- LOC100494132 (Fc receptor-like protein 6)
- LOC100494460 (Fc receptor-like protein 2)
- LOC100496716 (interleukin-18)
- LOC116406858 (high affinity immunoglobulin gamma Fc receptor I-like)
- LOC116406860 (Fc receptor-like protein 3)
- mbl2 (mannose binding lectin 2)
- mfge8 (milk fat globule-EGF factor 8 protein)
- mhc2-dab (major histocompatibility complex, class II, DA beta)
- mmp2 (matrix metallopeptidase 2)
- mmp9.2 (matrix metallopeptidase 9 gene 2)
- ptpn22 (protein tyrosine phosphatase non-receptor type 22)
- XB5960289 (provisional ortholog of Fc receptor like 4)

Identifier: DOID:525
Synonyms: central nervous system angiitis; cerebral angiitis; cerebral vasculitis; CNS Vasculitis; granulomatous arteritis; postzoster arteritis
Parent terms: is a autoimmune disease of the nervous system; is a cerebrovascular disease; is a vasculitis
Child terms with annotated genes: temporal arteritis (27)
